Phenotype: response to cytokine
Species: Danio rerio
Database: ZFIN single-gene phenotypes, by affected structure or process
Description: Any process that results in a change in state or activity of a cell or an organism (in terms of movement, secretion, enzyme production, gene expression, etc.) as a result of a cytokine stimulus.
Identifier: GO:0034097
Synonyms: response to cytokine stimulus
Parent terms: is a response to peptide
Child terms with annotated genes: cellular response to cytokine stimulus (3)
Aspect: biological process

Genes whose perturbation gives this phenotype (1):
- il10ra (interleukin 10 receptor subunit alpha): (decreased process quality) WT + MO2-il10ra ZDB-PUB-120817-3

Further genes annotated to more specific terms (3):
myo5b, rhs, srebf1
